Regulator: TCF4 (transcription factor 4)
Organism: Homo sapiens
Source: RegNetwork

Targets (875):
SRC, PCDHB14, MC1R, MRTFA, CARS1, H4C8, PAM, NATD1, SEMA7A, DHRS4L1, EGF, TMEM222, SLC17A2, CPB2, ZNF451, LOC100131496, H2BC10, TMEM190, HK2, FAM78A, COX4I2, ACVR1, PPT2-EGFL8, LAMTOR2, ABR,
INKA2, MIR4787, COXFA4L2, TRPV1, CEP44, ZNF827, MYO9B, MIR4701, RPS27, DCP1B, MAP3K14, HES1, TES, ADGRG6, MED13, AGT, PSD3, SLC25A28, GREB1, HMGA1, ATP2C1, RBM48, MIEN1, LRPPRC, CES5AP1,
RHOXF2B, SLC25A36, CYB5R4, DRAIC, GFRA3, DCLRE1B, RHD, MIR141, AXIN2, H4C14, CCDC149, SNAPC3, TTC31, HNRNPLL, PSMG2, RCOR2, CALM3, NXPH4, ST6GALNAC1, PUM1, ZSCAN9, TMEM253, RBM6, ELMO1, CTNNB1,
FGG, DSCR8, C20orf204, VCX, SMURF2, PLCG2, MIR4759, HINT3, LGALS7, ANGPTL1, DISP3, SLC44A1, XRCC6, GPAT4, VWDE, DSP, NFE2, MBL2, TMEM161A, AMDHD1, H2BC18, SSR1, ASPSCR1, SKA2, SOCS2,
ZNF587, FGF18, FMNL2, SLC7A5, ZNF460, H3-3B, GCC1, GRINA, NR1D1, APOH, AJUBA, ELFN2, CKS1B, CBFA2T3, SPN, MIR376A1, EPS15, PYGO2, CCDC14, ELN, ACLY, MIR218-2, HSDL1, H1-6, CTAG2,
SMAD3, DDIT3, LATS1, RTBDN, OLA1, H2AC1, USP20, SNX17, FUT8, MYH7B, INKA2-AS1, TMEM212, KLF1, SLC4A1, MAD2L1BP, RUNX1T1, SLC7A2, NSFP1, PRKAR1A, RIMKLB, SCARNA14, TSPO, CTIF, CDIPT, H3C2,
PEMT, PPT2, EP300, ID4, MYOC, TIGD5, CPED1, MIR4737, SLC16A11, AHDC1, TP53INP2, YARS1, AHI1, ABHD12B, NOSTRIN, JUN, ZWINT, MYCNOS, IRF2BP2, INKA1, C10orf88, SMIM30, SAMSN1, H2BC8, PACSIN3,
RHBDF2, GGA3, HEXIM2, PPID, RIF1, MIR631, PLEKHA8P1, KIZ, APOL4, PPP1R15B, BRCA1, MAGEB1, ZNF503-AS2, ZNF292, CCDC38, ZFAND2A, SSR2, ADD2, ALDH1A2, GAGE2C, LAPTM5, APTX, ITIH2, LUZP4, GOSR2,
PRKCB, MIR4739, LINC01101, H1-4, VAT1L, ZNF385B, GABARAPL2, PEX1, PRMT1, EIF2B4, TGFBR2, NACC1, RNF4, CEP63, MPZL3, HAUS8, PTPRG, TIAL1, GLT8D1, CHD3, MAP1A, OLFML2A, PCM1, MITF, FUNDC2P2,
ARHGAP25, CTSZ, PCDHB3, SULT2A1, INPP5D, MIR5187, DDX5, MYL6, EEIG1, HECA, TMEM143, SURF4, TP53BP2, H4C4, CDK16, TNFRSF19, MIR200C, SERPINA11, ROCK2, SMIM29, MT1X, DEFA6, SYS1-DBNDD2, DOCK3, AKT2,
LINC01623, RPL13A, FIGNL2, STAT5A, PPIP5K2, SNAR-G1, H1-1, SPTSSA, CTCFL, OLMALINC, GCNA, AGO2, HNF4A, FDFT1, TMEM123, GAGE2D, SYT6, MIR5008, PAK3, PAAF1, MIR3123, SPDL1, NEDD9, ZKSCAN5, PCBP4,
SERPINA1, PSME1, MIR654, SH3BGRL2, AMOTL2, EVA1A, ZYX, STAG1, TMT1A, NAA15, TUBB3, SPP2, ARPP19, H4C5, CDS2, DLGAP3, GAGE1, MIR376B, DLL4, GRIN1, AR, TAS2R40, RO60, CALM1, CDIPTOSP,
TOMM40L, NKD1, PPRC1, IL1R1, A2M, ZNRF3, SUPT4H1, RHOC, BAZ1B, SEPTIN9, HEPH, ZNF823, TCF7L2, DUSP10, SP8, GRB7, BCL2L1, B3GALT1, NSF, TKTL1, APOA2, COLEC10, JPT2, LINC01144, ZNF805,
VIM, NR0B2, CS, DUSP6, TMEM51, ID1, DNAAF1, COX20, UBOX5, CLTC, SRD5A3, SRSF1, SLC2A8, PSMA6, EBF3, SLC41A1, IPO4, STAT5B, PCDH20, NUP214, UTP4, BIRC6, EPB41, CXADR, PLD1,
SMAD5, SLC25A25, GRID2, CD40, LOC100506472, NCKAP1, ARHGEF38, PARP1, PICALM, CA5A, NTF3, PPP1R12B, HNRNPR, DCP2, LY75, KIRREL2, MACROH2A2, SUN5, EPB41L2, HOXB9, RALGAPA1, SKP1, NOTUM, PAX4, AP4B1,
H3C1, TUBB1, RASA4, ARL4A, TMEM132E-DT, NSD2, MYOD1, SNORD17, FXYD1, NODAL, EGR3, APCDD1L-DT, TAMALIN, MEG3, MYEOV, PRMT8, MED1, NELFCD, SP5, USP9X, LINC03147, GFOD2, FOXRED2, ELAVL4, SESN3,
RHBG, EFS, CLIC1, IGFBP1, GAL, TMEM41B, MGST2, MZT1, TAC1, BIRC5, GSC, NUFIP2, TCF7, SKP2, MIR376A2, CGB1, GIP, GGH, SNORD96B, CA8, ADAMTS3, PRDX5, PCNP, SGPP1, MAP1LC3B,
MAGED2, FBXO31, SYS1, TCEA1, GMIP, CLDN2, HIVEP1, UBXN10, MIR2682, GPD1L, ABCB1, FOXA1, LSM1, PI15, MIR137HG, NUDT3, ZNF142, H3C6, DKK1, SUDS3, NPTN, MAGEA12, GPX2, KLHL29, IDI1,
LTBP1, MIR376C, KAT6B, YAP1, MLLT6, TMEM60, CYP1A2, CALM2, PRDM8, NR4A1, TNRC18, KRTAP3-1, UBALD2, SRRM4, SP9, THTPA, CCL16, ADAMTS13, NSMCE1, MTF2, LHX2, CACNA1G-AS1, PLCB1, VCAN, AHSG,
RNASE8, SAT2, ITPRID2, PCDH12, ANKRD46, CEP85L, ASCL1, HSD11B2, MAGEB2, CDK12, SULF1, SLC25A10, MDM4, RESF1, CCAR2, APOBEC4, SECTM1, BHLHE40, TNP1, EEF1D, VCX3B, FZD2, YAF2, ANO6, H2BC4,
ZNF217, FOXF2, ARSB, DEFA5, XRCC5, MSC, GDF15, SPINK1, GDF10, TAGLN2, PLGRKT, CRLS1, NRN1L, HBP1, WNT4, CDC73, HARS1, H1-3, ZNF175, HNMT, PHTF2, APOB, C1GALT1, LRRC61, HSF2BP,
ACVR1C, CCND1, DCXR, H2BC6, RECQL5, TMEM167B, GFM2, IER5L, NFKBIA, NR4A2, HCFC1, H2AC4, AIG1, STAU1, RRBP1, NOTCH3, ACTR1A, FNIP1, MBNL2, C17orf58, ACSM3, C12orf42, INHBA, KRT39, ZNF595,
INHBB, ETFB, APOC1P1, DRD5, SLCO2B1, ZNF503-AS1, TMEM51-AS1, SMYD2, CPPED1, ICAM4, LGR5, ZNF775, PPP2R5C, ELP5, CDK6, ARHGEF28, PNMA2, ICAM5, GRM7, SAMD4A, ORC3, PAGE1, NUP155, EBF2, NRXN1,
FAM99B, NFE2L2, TRIM3, H3C7, NECAB3, NBPF1, MNT, KLF10, AOPEP, OGDH, NMRAL2P, H2BC21, MRPL58, KLF4, SPATA12, PGC, LOC400684, KRTAP5-6, BMP6, NEK10, COG1, PFDN4, MATN3, PSMD8, RBMS1,
KIF9, VTCN1, ITGA7, CNOT1, TMEM177, CARMIL1, ZBTB20, TGIF1, PIM1, GAGE4, SRRM1, GK2, RRP1B, HOXA1, PSMB4, FBXO44, UGT1A1, GPR171, PDIA4, AHI1-DT, PTPRA, CCDC142, CMIP, FNDC8, THAP1,
FUNDC2, MIR5685, ZMIZ1-AS1, MIR548A2, LOC375196, ROCK1P1, HNRNPUL1, CSNK1A1, FZD6, RNF19A, ONECUT2, ZNF703, MTSS2, SPCS1, MRPS26, GOLPH3L, TRIM52, JADE1, STAG2, NHLH2, ID3, NEUROD1, ZNF563, GOPC, ID2,
NCDN, SH3PXD2A, TACC1, GNRH2, CLEC16A, OR2H2, RASSF3, PHOSPHO1, DIAPH2, CBX5, BHLHE22, LDB1, ATOH8, CFAP161, FABP1, TEX15, PCNAP1, NSMAF, PRPF8, RGS7BP, CEP41, H2AC6, RAB13, CPLX2, FRS3,
BUB1, BCL2, PASK, NEUROD2, UBR4, NEUROD4, BRD4, RMDN2, ADGRL2, ZBED5, CSAG1, CMBL, GAGE12F, PTEN, TRMT1L, GPAT2, POR, BPIFB2, SLC7A6, ATP6V0E2-AS1, FAM169A, CNST, VEGFA, MGAT5B, ZFHX3,
NOP53, MIR219B, LINC01124, MSH5, SHC1, MRPL34, SLC7A5P1, TM4SF1, LOC100506368, S100A10, PLA2G2E, EARS2, ADK, SLC13A3, HTR3A, RTCB, ZNF503, BAHCC1, HS6ST1, NUP153, MIR384, SLC7A5P2, IGSF9B, SAMHD1, LINC03040,
GPR158, GAGE2B, LOC550113, MYO10, WDTC1, AP3M1, CCL20, H2BC9, SYNGR4, AFP, ETV4, SOX15, CDK5, SMPD3, MYC, CUEDC2, UBL7, FAP, HDAC1, GCNT1, CDC42BPA, GATA1, LRMDA, UGT2B10, CUL9,
CCDC88A, ARHGAP5, ASGR1, H2BC5, ASH2L, CDC14B, MYADM, KDM1A, ALG9, LGALS7B, EDC4, IST1, TCF4, WASHC3, KDM5B, MAP7, PARD3, RHOBTB3, INAVA, FAM3B, HECW2, FASTKD5, GTPBP2, TLE3, PDIK1L,
IGF2, SMAD6, WWC1, COIL, VPS37B, ST6GALNAC5, HRH1, RHAG, SRP54, CFL1, RFFL, LINC01191, KHSRP, ANAPC13, SH3KBP1, ATOH7, RHOXF2, NDC1, PTCHD1-AS, SNX5, C2CD4A, PRR22, RASD1, IRAK1BP1, QTMAN,
EPHA1-AS1, CNTNAP2, ATR, ZMIZ1, MCM4, DLL1, ANG, OR51Q1, INSIG2, RNASE4, ACTRT2, HECTD1, ABI3, RAD23B, DSPP, GPD1, JUP, DHRS2, FGA, TMEM126B, EOMES, TAF9, GRAMD1A, MIR452, SPATS2L,
ATP11C, IQSEC1, COA4, TMX4, EZH2, DNAJB3P, COL6A5, MAGEA3, CLEC4C, GORAB, DUSP4, FAXDC2, NARF, SLC16A3, ACOD1, TMEM209, BCS1L, PDHA1, EYA3, RIPOR3, DSCR4, MAGEA2, FLJ13224, RRP7A, TBC1D10C,
QTRT1, VPS13C, STEEP1, HOMER1, MIR137, HSPA4, OTOP2, PGM2, SELENON, ATP5F1D, STAR, SDE2, SMYD3, GUK1, CDH23, SMCR5, CTXN1, KIF2A, SLC6A12, LOC100130691, ATF2, MYH6, FST, CD44, KCNH2
